Organism: Homo sapiens
Source: DisGeNET, all sources
Class: Disease or Syndrome

Score 0.3 or more (7):
- OCLN (occludin)
- USP18 (ubiquitin specific peptidase 18)
- ADAR (adenosine deaminase RNA specific)
- TREX1 (three prime repair exonuclease 1)
- SAMHD1 (SAM and HD domain containing deoxynucleoside triphosphate triphosphohydrolase 1)
- IFIH1 (interferon induced with helicase C domain 1)
- RNASEH2B (ribonuclease H2 subunit B)

Disease: Pseudo-TORCH syndrome
UMLS: C3489725
